# internal spiral sulcus

Organism: Mus musculus
Source: Alliance of Genome Resources curated wild-type expression
Aspect: anatomical structure

Genes expressed here (12):
- Ca2 (carbonic anhydrase 2): (TS28, RNA in situ) PMID:23233153
- Frzb (frizzled-related protein): (TS28, RNA in situ) PMID:26859490
- Gab1 (growth factor receptor bound protein 2-associated protein 1): (TS27, knock-in reporter) PMID:29408807
- Gas1 (growth arrest specific 1): (TS27, RNA in situ) PMID:29139542
- Gjb1 (gap junction protein, beta 1): (TS28, RNA in situ) PMID:14516671
- Gjb2 (gap junction protein, beta 2): (TS27, immunohistochemistry) PMID:10751667
- Gjb3 (gap junction protein, beta 3): (TS28, RNA in situ) PMID:14516671
- Mettl13 (methyltransferase 13, eEF1A lysine and N-terminal methyltransferase): (TS28, RNA in situ) PMID:29408807
- Nr2f1 (nuclear receptor subfamily 2, group F, member 1): (TS28, immunohistochemistry) PMID:15907456; (TS27, immunohistochemistry) PMID:15907456
- Panx1 (pannexin 1): (TS28, immunohistochemistry) PMID:18695503
- Septin7 (septin 7): (TS28, immunohistochemistry) PMID:22575789
- Slc16a10 (solute carrier family 16 (monocarboxylic acid transporters), member 10): (TS28, RNA in situ) PMID:21878515

Identifier: EMAPA:35438
Parent terms: part of spiral sulcus
